Signature: Colon_Grade06_351genes
Species: Homo sapiens
Database: GeneSigDB
Description: Supplementary Table 3.  Expression fold-change and mapping position for those genes found to be differentially expressed between the 17 tumors and 20 mucosa with a p<1e-7.
Tissue: Colon
Study organism: Human
Platform: Custom cDNA Array
Source paper: PMID 16397240, SuppTable31

Genes (277):
AC002055.4 AC011904.1 AC022409.1 AC034207.1 AC069137.1 AC073072.5 AC104304.1 ACBD6 ACTA1 ADAMTS12 ADAT1 ADGRF5 ADK ALDH3B1 ALDH4A1 AMDHD1 ANP32E ANXA3 AP5Z1 AQP10 ARAF ARHGAP11A ARID5A ARID5B ASNS
ASPH ASPM ASPNAT AURKA B3GALNT1 BAG1 BEX1 BLM BUB1 C14orf132 CA11 CA5A CACNA2D2 CBX3 CCN4 CCNB1 CCNB2 CCT4 CD1A CD93 CDC25B CDC42EP4 CDC6 CDCA3 CDK2
CDK9 CEMIP CENPF CFB CHST3 CKS2 CLN3 COL1A2 COL4A5 COL6A3 COL7A1 CPA4 CPN2 CREG1 CSE1L CTNNBL1 CTSK CXCL10 CXCL2 CYP4F3 DARS1 DCPS DDIT4 DEK DIO2
DKC1 DMBT1 DOCK11 DPPA4 DSCC1 DUSP14 DVL3 EEF1E1 EFHD1 EGF EIF2S2 ELOC ELOVL5 ESPL1 ESR1 ETV4 FABP7 FAM174B FAM234B FAM241B FBXL7 FEN1 FGD1 FGFR1OP2 FKBP1A
FMNL2 FOXC1 FXYD5 GABBR1 GARS1 GCG GFI1 GLA GLDC GLIS3-AS1 GLO1 GMPS GPR65 GPX3 GREB1 GSK3B GTF3A GTF3C4 HELLS HEXA HMMR HOXC9 HP HPN IFFO1
IFITM1 IGF2 IL13RA2 IL15RA IL2RB INHA INHBA IRAK1 ISLR ITGA1 ITPKB JAM3 JUNB KCNMA1 KCTD5 KIF23 KIF2C KIFC1 KLRK1 KRT17 KRT23 KRT84 LAMB2 LAPTM4B LDHA
LTBP2 LYRM7 MAP4 MAPRE1 MB MCM3 MCM5 MDFI MED12L MEF2A MEF2D MITF MLH1 MLLT3 MME MMP1 MMP12 MMP3 MSX1 MTDH MYCN MZT1 NANOS1 NAV1 NCAPD3
NDFIP1 NDUFAF7 NFATC1 NFE2L3 NIT2 NKRF NKX3-1 NMI NR3C1 NRAS NTHL1 NUDT11 NUP160 OGN PADI2 PADI4 PAIP2 PCSK1N PDE2A PDK3 PDK4 PFDN2 PGC PGK1 PHLDA1
PKMYT1 PLAU PLCB4 PLIN2 PLP1 PNPT1 PODXL POFUT1 PPM1D PPP1CB PPT1 PQBP1 PRDX1 PRKCI PRKDC PROCR PSMD4 PTDSS1 PTGS2 PTPRO PTPRZ1 PXMP2 RAB26 RAI14 RAN
RASL11B RHEB RIPK2 RREB1 RRM2 RUNX1 S100A2 SCML1 SHISAL1 SKA3 SLC25A23 SLC34A1 SLC52A2 SLC6A15 SLITRK4 SMURF2 SNAP25 SNRPB2 SOD2 SOX10 SPARC SRPX2 STAR SULF1 TAC3
TACSTD2 TBC1D27P TCF3 TCF7 TEAD4 TEX30 TGFBI TKT TMPRSS15 TOX2 TPD52L1 TPTE TRAP1 TRIP13 TRPS1 TTK TWIST2 TYRP1 UGDH ULK1 UNC119B XYLT1 YWHAQ ZDHHC9 ZFP57
ZIC2 ZNF529
